Gene list: hoxb13
Species: Homo sapiens
Database: Harmonizome dataset GeneRIF Biological Term Annotations
Description: homeobox B13. This gene encodes a transcription factor that belongs to the homeobox gene family. Genes of this family are highly conserved among vertebrates and essential for vertebrate embryonic development. This gene has been implicated to play a role in fetal skin development and cutaneous regeneration. In mice, a similar gene was shown to exhibit temporal and spatial colinearity in the main body axis of the embryo, but was not expressed in the secondary axes, which suggests functions in body patterning along the axis. This gene and other HOXB genes form a gene cluster at chromosome the 17q21-22 region. [provided by RefSeq, Jul 2008] (NCBI Entrez Gene Database, 10481)
Set type: biological term
Association: gene-biological term associations from literature-supported statements describing functions of genes
Measurement: association by literature curation

Genes (13):
- HOXB3 (homeobox B3)
- RFX6 (regulatory factor X6)
- SFMBT2 (Scm like with four mbt domains 2)
- CDKN1A (cyclin dependent kinase inhibitor 1A)
- DNMT3B (DNA methyltransferase 3 beta)
- FOXA1 (forkhead box A1)
- CHDH (choline dehydrogenase)
- HOXB13 (homeobox B13)
- NFKB1 (nuclear factor kappa B subunit 1)
- IL17RB (interleukin 17 receptor B)
- HOXA3 (homeobox A3)
- TCN1 (transcobalamin 1)
- KRT15 (keratin 15)
